# CCCUGUC

Organism: Homo sapiens
Source: miEAA, miRBase Seed family mature

microRNAs (1):
hsa-miR-339-5p
